Organism: Mus musculus
Source: Enrichr library MGI Mammalian Phenotype Level 4 2024
Set type: genes associated with a phenotype
Resource: http://www.informatics.jax.org/

Genes (9):
Pou3f3 Fat4 Notch2 Mmp14 Nos3 Fgfrl1 Pkhd1 Gas6 Pdgfrb

Gene list: Decreased Kidney Cell Proliferation MP:0011441
